# Hematopoietic stem cell, Blood vessel

Organism: Mus musculus
Source: CellMarker 2.0
Tissue: Blood vessel
Condition: normal

Marker genes (3):
- Cd34 (CD34 antigen): experiment (PMID 32641586)
- Ctla2a (cytotoxic T lymphocyte-associated protein 2 alpha): experiment (PMID 32641586)
- Epas1 (endothelial PAS domain protein 1): reported as HLF; experiment (PMID 32641586)

Cell Ontology: CL:0000037
Papers: Selective LXR agonist DMHCA corrects retinal and bone marrow dysfunction in type 2 diabetes. JCI insight 2020 (PMID 32641586)
